Phenotype: cell cycle passage through the metaphase-anaphase transition: delayed
Species: Candida albicans SC5314
Database: Candida Genome Database phenotype annotations
Description: Progression of cells from metaphase to anaphase during M phase of the mitotic cell cycle.

Genes whose perturbation gives this phenotype (2):
- CDC20 (ubiquitin-protein transferase activating protein): repressible, heterozygous diploid, classical genetics, repressing conditions, supplemented with methionine and cyst PMID:21398510
- TUB2 (beta-1 tubulin): unspecified, heterozygous diploid, classical genetics, during hyphal growth PMID:16215177
